GO term: methylarsonate reductase activity
Species: Caenorhabditis elegans
Database: Gene Ontology annotations
Description: Catalysis of the reaction: 2 glutathione + H+ + methylarsonate = glutathione disulfide + H2O + methylarsonous acid.
Identifier: GO:0050610
Parent terms: is a oxidoreductase activity, acting on phosphorus or arsenic in donors, disulfide as acceptor
Aspect: molecular function
Evidence codes: EXP inferred from experiment; IEA electronic annotation

Genes annotated directly (1):
- gsto-1 (Glutathione transferase omega-1): enables, EXP PMID:17901115; IEA

Genes annotated directly: enables, IEA (4):
C02D5.4 gsto-2 gst-44 gsto-3
